Organism: Rattus norvegicus
Source: Rat Genome Database disease ontology annotations
Evidence codes: ISO sequence orthology

Genes annotated directly (5):
- Tgfbr1 (transforming growth factor, beta receptor 1): ISO from ClinVar PMID:16596670
- Myh11 (myosin heavy chain 11): ISO from ClinVar PMID:25741868
- Col9a1 (collagen type IX alpha 1 chain): ISO from ClinVar PMID:25741868
- Tgfbr2 (transforming growth factor, beta receptor 2): ISO from ClinVar PMID:16791849
- Fbn1 (fibrillin 1): ISO from ClinVar PMID:10189222; ISO from ClinVar PMID:34957211

Disease: Marfanoid Hypermobility Syndrome
Identifier: DOID:9004097
Synonyms: Marfan syndrome type 1
Parent terms: is a Marfan syndrome; is a syndrome
